Organism: Mus musculus (genes given as human orthologs)
Source: Harmonizome dataset MPO Gene-Phenotype Associations
Set type: phenotype
Association: gene-phenotype associations from phenotyping studies of knockout mice
Measurement: association by various assays depending on phenotype

Genes (16):
CAV1 CTSA EFEMP2 FGF10 FUT8 HOXA5 ITGA8 LOX LTBP4 MMP14 PDGFA SFTPC SFTPD SLC2A10 TGFB3 TLR4

Gene list: abnormal pulmonary elastic fiber morphology
any structural anomaly of a slender connective tissue fiber in pulmonary tissue characterized by great elasticity (Mammalian Phenotype Ontology, MP_0003209)
Link: http://www.informatics.jax.org/searches/Phat.cgi?id=MP:0003209
